Intracranial Hemorrhage, Hypertensive
Mus musculus, miEAA, MNDR mature

microRNAs (1):
- mmu-miR-223-3p
